Organism: Mus musculus
Source: TransmiR v3, ChIP-seq

Level 1: binding at a predicted promoter (2):
- mmu-mir-101c
- mmu-mir-6236

Transcription factor: Lhx6 (LIM homeobox protein 6)
